# hypoglossal nerve disease

Organism: Danio rerio
Source: Alliance of Genome Resources disease annotations
Evidence codes: IEA electronic annotation

A glossopharyngeal nerve disease that is located in the hypoglossal nerve (twelfth cranial nerve).

Associated genes (22):
- fgfr1b (fibroblast growth factor receptor 1b): marker via orthology, IEA based on Fgfr1 (Rno)
- fgf2 (fibroblast growth factor 2): marker via orthology, IEA based on Fgf2 (Rno)
- mcama (melanoma cell adhesion molecule a): marker via orthology, IEA based on Mcam (Rno)
- smad7 (SMAD family member 7): marker via orthology, IEA based on Smad7 (Rno)
- prkacba (protein kinase, cAMP-dependent, catalytic, beta a): marker via orthology, IEA based on Prkacb (Rno)
- smad3b (SMAD family member 3b): marker via orthology, IEA based on Smad3 (Rno)
- smad2 (SMAD family member 2): marker via orthology, IEA based on Smad2 (Rno)
- smad4b (SMAD family member 4b): marker via orthology, IEA based on Smad4 (Rno)
- smad3a (SMAD family member 3a): marker via orthology, IEA based on Smad3 (Rno)
- gfra1b (gdnf family receptor alpha 1b): marker via orthology, IEA based on Gfra1 (Rno)
- acvr1ba (activin A receptor type 1Ba): marker via orthology, IEA based on Acvr1b (Rno)
- adamts1 (ADAM metallopeptidase with thrombospondin type 1 motif, 1): marker via orthology, IEA based on Adamts1 (Rno)
- smad1 (SMAD family member 1): marker via orthology, IEA based on Smad1 (Rno)
- prkacaa (protein kinase, cAMP-dependent, catalytic, alpha, genome duplicate a): marker via orthology, IEA based on Prkaca (Rno)
- fgfr1a (fibroblast growth factor receptor 1a): marker via orthology, IEA based on Fgfr1 (Rno)
- prkacab (protein kinase, cAMP-dependent, catalytic, alpha, genome duplicate b): marker via orthology, IEA based on Prkaca (Rno)
- mcamb (melanoma cell adhesion molecule b): marker via orthology, IEA based on Mcam (Rno)
- smad9 (SMAD family member 9): marker via orthology, IEA based on Smad9 (Rno)
- prkacbb (protein kinase, cAMP-dependent, catalytic, beta b): marker via orthology, IEA based on Prkacb (Rno)
- csnk2b (casein kinase 2, beta polypeptide): marker via orthology, IEA based on Csnk2b (Rno)
- gfra1a (gdnf family receptor alpha 1a): marker via orthology, IEA based on Gfra1 (Rno)
- smad4a (SMAD family member 4a): marker via orthology, IEA based on Smad4 (Rno)

Identifier: DOID:13814
Synonyms: cranial nerve XII diseases; cranial nerve XII disorders; disorder of 12th nerve; disorder of hypoglossal [12th] nerve; disorder of hypoglossal nerve; disorder of XII nerve
Parent terms: is a glossopharyngeal nerve disease
